Acid-sensing ion channel 2 (ASIC2)
Therapeutic Target Database, literature-reported target

Gene: ASIC2
Synonyms: Mammalian degenerin homolog; Brain sodium channel 1; BNaC1; BNC1; Amiloridesensitive cation channelneuronal 1; Amiloridesensitive cation channel1, neuronal; Amiloridesensitive brain sodium channel; Acidsensing ion channel 2; ASIC2
Class: Amiloride-sensitive sodium channel
Function: Cation channel with high affinityfor sodium, which is gated by extracellular protons and inhibited by the diuretic amiloride. Also permeable for Li(+) and K(+). Generates a biphasic current with a fast inactivating and a slow sustained phase. Heteromeric channel assembly seems to modulate.

Drugs by highest clinical status
Investigative: THA-904 (antagonist); A-317567 (blocker (channel blocker))
